Organism: Escherichia coli K-12
Source: Gene Ontology annotations
Aspect: molecular function
Evidence codes: EXP inferred from experiment; IDA direct assay; IEA electronic annotation

Genes annotated directly (1):
- aldA: enables, EXP PMID:16731973; EXP PMID:31850327; EXP PMID:3275622; IDA PMID:3308886; 2 more

GO term: glycolaldehyde dehydrogenase (NAD+) activity
Catalysis of the reaction: glycolaldehyde + H2O + NAD+ = glycolate + 2 H+ + NADH.
Identifier: GO:0050569
Parent terms: is a aldehyde dehydrogenase (NAD+) activity
